protein binding (part 48 of 61)
Homo sapiens, Gene Ontology annotations

Binding to a protein.

Identifier: GO:0005515
Synonyms: protein amino acid binding
Parent terms: is a binding
Child terms with annotated genes: SNARE binding (98); opsonin binding (21); complement binding (25); farnesylated protein binding (1); G-protein alpha-subunit binding (31); fibronectin binding (29); p53 binding (71); opsin binding (5); dystroglycan binding (12); signaling receptor binding (1356); calmodulin binding (123); lamin binding (17); profilin binding (12); beta-catenin binding (105); cytoskeletal protein binding (962); transcription factor binding (592); Wnt-protein binding (31); growth factor binding (128); enzyme binding (2112); protein domain specific binding (603); cytokine binding (142); clathrin binding (47); cyclin binding (32); hemoglobin binding (9); GTP-dependent protein binding (24); beta-2-microglobulin binding (11); kininogen binding (2); heat shock protein binding (133); translation initiation factor binding (33); G-protein beta-subunit binding (24); G-protein gamma-subunit binding (2); haptoglobin binding (2); ubiquitin-like protein binding (112); copper-dependent protein binding (2); GTPase activating protein binding (12); apolipoprotein binding (18); very-low-density lipoprotein particle binding (5); inhibin binding (4); nodal binding (6); co-receptor binding (13); histone binding (172); identical protein binding (2226); X11-like protein binding (1); ATP-dependent protein binding (7); SMC family protein binding (1); laminin binding (25); proteoglycan binding (40); angiostatin binding (4); phosphatidylinositol 3-kinase binding (27); insulin binding (5); insulin receptor substrate binding (13); transmembrane transporter binding (148); S100 protein binding (14); alpha-catenin binding (11); gamma-catenin binding (12); dynein light chain binding (9); dynein heavy chain binding (14); dynein intermediate chain binding (37); TRAIL binding (5); SMAD binding (79)
Aspect: molecular function
Further genes annotated only to more specific terms: 1014
Evidence codes: IDA direct assay; IMP mutant phenotype; IPI physical interaction; ISS sequence or structural similarity; TAS traceable author statement

Genes annotated directly, continued:
- CCDC157: enables, IPI with TCEA2 PMID:32296183; IPI with NFATC2IP PMID:32296183
- MRPL11: enables, IPI with UniProtKB:P04591-PRO_0000038596 PMID:22190034; IPI with FSD2 PMID:25416956; IPI with TFCP2 PMID:25416956; IPI with CAMK2B PMID:25416956; 34 more
- CINP: enables, IPI with IFT38 PMID:16189514; IPI with ATR PMID:19889979; IPI with ATRIP PMID:19889979; IPI with CEP152 PMID:21131973; 48 more
- DTNBP1: enables, IPI with SNAPIN (occurs in BLOC-1 complex) PMID:15102850; IPI with BLOC1S5 (occurs in BLOC-1 complex) PMID:15102850; IPI with BLOC1S6 (occurs in BLOC-1 complex) PMID:15102850; IPI with SYBU PMID:17043677; 40 more
- CHD2: enables, IPI with TRIM41 PMID:21516116; IPI with BEND7 PMID:25416956; IPI with TRIM41 PMID:25416956; IPI with TEKT1 PMID:25416956; 7 more
- PUS7L: enables, IPI with TRIM27 PMID:25416956; IPI with TRIM41 PMID:25416956; IPI with TRIM27 PMID:31515488; IPI with TRIM27 PMID:32296183
- CSRNP2: enables, IPI with PPP1CA PMID:15231748; IPI with PPP1CA PMID:19389623; IPI with PPP1CC PMID:25416956; IPI with PPP1CA PMID:25416956; 8 more
- C5orf22 (chromosome 5 open reading frame 22): enables, IPI with ELOF1 PMID:16189514; IPI with WBP11 PMID:16189514; IPI with WBP11 PMID:28514442; IPI with ELOF1 PMID:32296183; 3 more
- PLK4: enables, IPI with SFN PMID:16189514; IPI with ECT2 PMID:20348415; IPI with CEP152 PMID:20852615; IPI with CEP152 PMID:21059844; 35 more
- HOXC4: enables, IPI with HTT PMID:23275563; IPI with SUV39H1 PMID:23455924; IPI with NSD3 PMID:23455924; IPI with NCK2 PMID:32296183; 25 more
- GGT7: enables, IPI with TLCD3A PMID:12270127; IPI with GPR25 PMID:25416956; IPI with MALL PMID:25416956; IPI with LHFPL5 PMID:25416956; 14 more
- NSMF: enables, IPI with GOLGA6L9 PMID:32296183; IPI with SOCS7 PMID:32296183; IPI with MYL12B PMID:32296183; IPI with HSF2BP PMID:32296183; 29 more
- STX1B: enables, IPI with BET1 PMID:32296183; IPI with KCNN4 PMID:32296183; IPI with VAMP5 PMID:32296183; IPI with SNAP29 PMID:32296183; 24 more
- GGA2: enables, IPI with SORL1 PMID:11821067; IPI with CLINT1 PMID:12429846; IPI with RABEP1 PMID:12505986; IPI with GGA3 (occurs in trans-Golgi network) PMID:14638859; 18 more
- MBD1: enables, IPI with ATF7IP PMID:12665582; IPI with SUV39H1 (occurs in nucleus) PMID:12711603; IPI with CBX5 (occurs in nucleus) PMID:12711603; IPI with HDAC1 PMID:12711603; 7 more
- GH1: enables, IPI with GHR PMID:31279174; IPI with GHR PMID:8943276; IPI with GHR PMID:9353194
- UBE2M: enables, IPI with NAE1 PMID:15361859; IPI with UBA3 PMID:15361859; IPI with NEDD8 PMID:15694336; IPI with UBA3 PMID:15694336; 32 more
- KRT19: enables, IPI with UniProtKB:P27958-PRO_0000037566 PMID:15846844; IPI with DMD PMID:16000376; IPI with HGS PMID:16189514; IPI with KRT6B PMID:16189514; 88 more
- RPP38: enables, IPI with POP4 PMID:15096576; IPI with NCK1 PMID:17474147; IPI with POP4 PMID:28514442; IPI with POP4 PMID:33961781; 1 more
- RRP1B: enables, IPI with PPP1CA PMID:19389623; IPI with PARP1 PMID:19710015; IPI with UniProtKB:P62805 (occurs in nucleus) PMID:19710015; IPI with E2F1 PMID:20040599; 19 more
- SCAI: enables, IPI with SRF PMID:19350017; IPI with MRTFA PMID:19350017; IPI with CDIPT PMID:32296183; IPI with OGT PMID:32296183; 3 more
- NRCAM: enables, IPI with MYOC PMID:23897819; IPI with CNTN1 PMID:32822567; IPI with CNTN1 PMID:35922511
- DNAAF9: enables, IPI with ARL3 PMID:22085962
- EEF1AKMT3: enables, IPI with STIP1 PMID:23349634; IPI with MAGEB4 PMID:32296183; IPI with VAC14 PMID:32296183; IPI with ZIC1 PMID:32296183; 4 more
- RSPO4: enables, IPI with HGS PMID:32296183; IPI with STK16 PMID:32296183; IPI with MAPK9 PMID:32296183; IPI with MKRN3 PMID:32296183; 10 more
- TUBB2B: enables, IPI with CACNA1A PMID:21078624
- CCDC8: enables, IPI with ANKRA2 PMID:25752541
- KATNBL1: enables, IPI with MFAP1 PMID:25416956; IPI with KATNAL1 PMID:25416956; IPI with KATNA1 PMID:26496610; IPI with KATNIP PMID:26714646; 42 more
- IHO1: enables, IPI with COX5B PMID:21516116; IPI with ABI2 PMID:21516116; IPI with PRKAB2 PMID:24722188; IPI with STK25 PMID:25416956; 87 more
- SYNJ2: enables, IPI with RAC1 PMID:11084340; IPI with SH3KBP1 PMID:15090612; IPI with NCK1 PMID:17474147; IPI with GRB2 PMID:17474147; 5 more
- CTU2 (cytosolic thiouridylase subunit 2): enables, IPI with CTU1 PMID:19017811
- SCN2A: enables, IPI with SCN2B PMID:30765605; IPI with ELAVL3 PMID:36950384
- DAZ1: enables, IPI with DAZAP2 PMID:10857750; IPI with DAZL PMID:10857750; IPI with DAZAP1 PMID:10857750; IPI with PUM2 PMID:12511597; 3 more
- DPCD: enables, IPI with RUVBL2 PMID:16189514; IPI with RUVBL2 PMID:25416956; IPI with RUVBL2 PMID:28514442; IPI with RUVBL2 PMID:32296183; 3 more
- TBATA: enables, IPI with PIH1D2 PMID:32296183
- ACSL3: enables, IPI with STX17 (occurs in cytoplasm) PMID:29549094
- LCE2D: enables, IPI with UniProtKB:G2XKQ0 PMID:25416956; IPI with PLSCR1 PMID:25416956; IPI with SPRY2 PMID:25416956; IPI with SPRY1 PMID:25416956; 59 more
- BEST2: enables, IPI with GPR25 PMID:32296183; IPI with UPK1B PMID:32296183; IPI with COMT PMID:32296183; IPI with CYB561 PMID:32296183; 13 more
- CDC42SE1: enables, IPI with CDC42 PMID:20936779; IPI with CDC42 PMID:28514442; IPI with CDC42 PMID:33961781
- CCDC6 (coiled-coil domain containing 6): enables, IPI with FBXW7 PMID:23108047; IPI with C1S PMID:28514442; IPI with RALBP1 PMID:28514442; IPI with MTUS2 PMID:28514442; 29 more
- CDC37: enables, IPI with HSP90AB1 PMID:11036079; IPI with UniProtKB:P11500 PMID:11036079; IPI with UniProtKB:P33279 PMID:11036079; IPI with HSP90AA1 PMID:12176997; 287 more
- RAI1: enables, IPI with PIN1 PMID:16189514; IPI with PIN1 PMID:25416956
- UBXN10: enables, IPI with VCP PMID:18775313; IPI with VCP PMID:26389662; IPI with IFT38 PMID:26389662; IPI with VCP PMID:29997244; 1 more
- GTSE1: enables, IPI with PLK1 PMID:20577264; IPI with GGA1 PMID:37219487
- CENATAC: enables, IPI with TXNL4B PMID:28514442; IPI with SASS6 PMID:31722219; IPI with SIRT1, NAT10 PMID:31722219; IPI with MESD PMID:32296183; 6 more
- SERBP1: enables, IPI with CHD3 PMID:12505151; IPI with PRMT1 PMID:16879614; IPI with UniProtKB:P19712-PRO_0000038050 PMID:24965446; IPI with PICK1 PMID:32296183; 3 more
- GABPB2: enables, IPI with GORASP2 PMID:25416956; IPI with GABPA PMID:28514442; IPI with SNRPB2 PMID:32296183; IPI with GABPA PMID:32296183; 7 more
- MAP3K12: enables, IPI with FRA10AC1 PMID:16169070; IPI with EGFR PMID:20029029; IPI with EGFR PMID:31980649
- ZDHHC22 (zDHHC palmitoyltransferase 22): enables, IPI with TRIM59 PMID:25416956; IPI with TRIM59 PMID:29892012; IPI with TRIM59 PMID:31515488; IPI with LDLRAD4 PMID:32296183; 13 more
- CATSPERH: enables, IPI with GPR42 PMID:32296183; IPI with FFAR2 PMID:32296183; IPI with UPK1B PMID:32296183; IPI with CD3G PMID:32296183; 8 more
- CSK: enables, IPI with IGF1R PMID:10026153; IPI with PAG1 PMID:10790433; IPI with UniProtKB:Q9F220 PMID:12446738; IPI with PXN PMID:14665621; 17 more
- HES1: enables, IPI with SIRT1 PMID:12535671
- CCDC150 (coiled-coil domain containing 150): enables, IPI with NUP62 PMID:25416956; IPI with GOLGA2 PMID:25416956; IPI with PSMB5 PMID:32296183; IPI with NUTF2 PMID:32296183; 3 more
- CRACD: enables, IPI with CAPZA2, CAPZB, CAPZA1 PMID:30361697
- BMP2K (BMP2 inducible kinase): enables, IPI with STAMBP PMID:28514442; IPI with STAMBP PMID:33961781; IPI with CLINT1 PMID:33961781; IPI with STAMBP PMID:35452674; 1 more
- LMTK3: enables, IPI with ESR1 PMID:21602804
- MTCH2: enables, IPI with APOC1 PMID:32296183; IPI with ATP5MJ PMID:32296183; IPI with MUL1 PMID:40105103
- CRCP: enables, IPI with ZMIZ2 PMID:25416956; IPI with TCF12 PMID:25416956; IPI with GSC2 PMID:32296183; IPI with AGR2 PMID:32296183; 2 more
- SPRYD7: enables, IPI with VAC14 PMID:25416956; IPI with CAMK2B PMID:25416956; IPI with TRIP13 PMID:25416956; IPI with NHERF4 PMID:25416956; 18 more
- CTSS: enables, IPI with CST7 PMID:15752368; IPI with CST7 (occurs in monocyte-derived dendritic cell; occurs in monocyte) PMID:22365146
- CDHR3: enables, IPI with CXorf38 PMID:32296183; IPI with NEIL2 PMID:32296183; IPI with PARVG PMID:32296183; IPI with ARHGAP25 PMID:32814053; 3 more
- FNIP2 (folliculin interacting protein 2): enables, IPI with PRKAG1 PMID:18403135; IPI with PRKAA1 PMID:18403135; IPI with FLCN PMID:18403135; IPI with FLCN (occurs in cytoplasm) PMID:18403135; 15 more
- GCSH: enables, IPI with NMI PMID:16189514; IPI with MAGEA6 PMID:32296183; IPI with MAGEA11 PMID:32296183; IPI with NMI PMID:32296183; 4 more
- SGTA: enables, IPI with BAG6 PMID:14667819; IPI with HSP90AA1 PMID:15708368; IPI with UniProtKB:P11167 PMID:15708368; IPI with ZG16 PMID:16189514; 245 more
- MEGF8: enables, IPI with CACNA1A PMID:21078624; IPI with ATXN7 PMID:21078624
- LRGUK: enables, IPI with HOOK2 PMID:32296183
- C10orf67: enables, IPI with NOD2 PMID:27812135; IPI with TNF PMID:32296183; IPI with ALOX5 PMID:32296183; IPI with BCL2L1 PMID:32296183; 9 more
- MED13: enables, IPI with MED23 PMID:12421765; IPI with MED23 PMID:25281560; IPI with MED23 PMID:33961781
- C1orf50: enables, IPI with AHCY PMID:25416956; IPI with EPM2AIP1 PMID:25416956; IPI with APPBP2 PMID:25416956; IPI with NTAQ1 PMID:25416956; 18 more
- TCL1B: enables, IPI with LSM1 PMID:32296183; IPI with GLRX3 PMID:32296183; IPI with BAG4 PMID:32296183; IPI with SNRPG PMID:32296183; 9 more
- LSM5: enables, IPI with SNRPE PMID:15231747; IPI with SNRPF PMID:15231747; IPI with LSM3 PMID:15231747; IPI with LSM6 PMID:15231747; 25 more
- BCKDHB: enables, IPI with BCKDHA PMID:10745006; IPI with BCKDHA PMID:12902323; IPI with BCKDHA PMID:15166214; IPI with BCKDHA PMID:15576032; 2 more
- CHST8: enables, IPI with GSN PMID:32814053; IPI with FGFR3 PMID:32814053; IPI with CHAT PMID:32814053
- DPYSL3: enables, IPI with ACD PMID:21044950; IPI with CRMP1 PMID:25416956; IPI with DPYSL2 PMID:25416956; IPI with DPYSL2 PMID:28514442; 7 more
- KCTD5 (potassium channel tetramerization domain containing 5): enables, IPI with UniProtKB:P03132 PMID:17239418; IPI with CUL3 PMID:18573101
- MTDH: enables, IPI with CREBBP PMID:18316612; IPI with BCCIP PMID:18440304; IPI with UniProtKB:Q9CYH6 PMID:19433866; IPI with ZBTB16 PMID:19648967; 5 more
- AGO2: enables, IPI with DICER1 PMID:14749716; IPI with ZFP36 PMID:15766526; IPI with MOV10 PMID:16289642; IPI with PRKRA PMID:16424907; 110 more
- TXN2: enables, IPI with GPRASP2 PMID:21988832; IPI with SSNA1 PMID:25416956; IPI with ZBTB14 PMID:25416956; IPI with TRIM21 PMID:25416956; 82 more
- FBXO2: enables, IPI with SKP1 PMID:25416956; IPI with SKP1 PMID:27705803; IPI with PFDN6 PMID:32296183; IPI with SKP1 PMID:32296183; 5 more
- TSPOAP1: enables, IPI with CACNA1A PMID:21078624; IPI with ADAM19 PMID:25825872; IPI with CACNA1A PMID:33539324
- PPP3CA: enables, IPI with MYOZ1 PMID:11114196; IPI with MYOZ2 PMID:11114196; IPI with MYOZ3 PMID:11842093; IPI with PPIA, PPP3R1 PMID:12218175; 52 more
- NEO1: enables, IPI with HJV PMID:18335997; IPI with TRIM9 PMID:22084112
- ELMO1 (engulfment and cell motility 1): enables, IPI with HCK PMID:12029088; IPI with DOCK1 PMID:12134158; IPI with RHOG PMID:12879077; IPI with DOCK1 PMID:15247908; 15 more
- STX19: enables, IPI with SUV39H1 PMID:23455924; IPI with KDM1A PMID:23455924; IPI with PRKAB2 PMID:24722188; IPI with PRKAB2 PMID:25416956; 20 more
- PSG1: enables, IPI with OGT PMID:25416956; IPI with TGFB1 PMID:25548275
- BAIAP3: enables, IPI with ADGRB1 PMID:9790924
- PRADC1: enables, IPI with VAC14 PMID:25416956
- IL4: enables, IPI with IL4R PMID:10219247; IPI with IL4R PMID:18243101; IPI with IL13RA1 PMID:18243101; IPI with IL4R PMID:23597562; 1 more
- BDKRB2 (bradykinin receptor B2): enables, IPI with PECAM1 PMID:18672896; IPI with KNG1 PMID:23597562
- NT5C1A: enables, IPI with NTAQ1 PMID:25416956; IPI with NTAQ1 PMID:31515488; IPI with CDC37 PMID:32296183; IPI with NTAQ1 PMID:32296183
- RAP2B: enables, IPI with RUNDC3A PMID:16189514; IPI with CAMK2B PMID:25416956; IPI with RUNDC3A PMID:25416956; IPI with RASSF5 PMID:25416956; 3 more
- KLHL32: enables, IPI with KLF11 PMID:32814053; IPI with MAPK3 PMID:32814053; IPI with TARDBP PMID:32814053; IPI with ICAM5 PMID:32814053
- EPHB4: enables, IPI with EPO PMID:26481148; IPI with EFNB2 PMID:26481148; IPI with EFNB2 PMID:28514442; IPI with RASA1 PMID:30578106; 6 more
- GYS1: enables, IPI with GSK3B PMID:10481074; IPI with GYG2 PMID:16189514; IPI with GYG1 PMID:16189514; IPI with GSK3B PMID:16282323; 43 more
- DNASE1: enables, IPI with ACTA1 PMID:12849983
- ZNF541: enables, IPI with TRIP6 PMID:32296183; IPI with AJUBA PMID:32296183
- SLC66A2: enables, IPI with MGLL PMID:32296183; IPI with KCNK5 PMID:32296183; IPI with CD79A PMID:32296183; IPI with FBLN1 PMID:32296183; 18 more
- VPS36: enables, IPI with SNF8 PMID:14505570; IPI with TSG101 PMID:14505570; IPI with VPS25 PMID:14505570; IPI with CHMP6 PMID:14519844; 16 more
- ZMYND10: enables, IPI with TSC22D4 PMID:16189514; IPI with DNAAF11 PMID:23891469; IPI with DNAAF11 PMID:23891471; IPI with UniProtKB:P51861 PMID:25416956; 22 more
- RSPO2: enables, IPI with KRTAP10-4 PMID:25416956; IPI with KRTAP10-7 PMID:25416956; IPI with KRTAP10-9 PMID:25416956; IPI with PLEKHF2 PMID:25416956; 11 more
- LRRC4: enables, IPI with NTNG2 PMID:21946559; IPI with NTNG1 PMID:21946559; IPI with GRID2IP PMID:36115835; IPI with MPDZ PMID:36115835; 17 more
- NUP88: enables, IPI with NUP62 PMID:28514442; IPI with NUP214 (occurs in nucleus) PMID:30021884; IPI with NUP214, NUP62, NUP98 PMID:30543681; IPI with NUP62 PMID:32296183; 6 more
- UCN: enables, IPI with CRHBP PMID:18234674
- DNAJC11: enables, IPI with HTT PMID:17500595; IPI with PM20D2 PMID:32296183; IPI with VPS52 PMID:32296183; IPI with LXN PMID:32296183; 3 more
- UBR4: enables, IPI with UniProtKB:P03129 PMID:16061792; IPI with UniProtKB:P04020 PMID:16061792; IPI with UniProtKB:P06464 PMID:16061792; IPI with UBE2A PMID:19549727; 9 more
- CENPU: enables, IPI with PLK1 PMID:19597481; IPI with NUP62 PMID:25416956; IPI with TFIP11 PMID:25416956; IPI with ITGB3BP PMID:26496610; 7 more
- KCNK4: enables, IPI with ORMDL1 PMID:32296183
- PLAAT5: enables, IPI with GOLGA2 PMID:25416956; IPI with ZNF783 PMID:25416956; IPI with GGACT PMID:25416956; IPI with VCPIP1 PMID:28514442; 4 more
- TAMM41: enables, IPI with GPI PMID:27499296
- H1-1: enables, IPI with UniProtKB:Q57V41 PMID:19895577; IPI with TPPP (occurs in nucleus) PMID:28514442; IPI with H2AC21 (occurs in nucleus) PMID:28514442; IPI with TPPP (occurs in nucleus) PMID:30021884; 6 more
- GTF3C6: enables, IPI with GTF3C4 PMID:17409385; IPI with GTF3C5 PMID:17409385; IPI with SPATC1L PMID:32296183
- SH3BP2 (SH3 domain binding protein 2): enables, IPI with VAV1 PMID:11390470; IPI with VAV2 PMID:11390470; IPI with VAV1 PMID:15345594; IPI with VAV2 PMID:15345594; 10 more
- DSG3: enables, IPI with PKP2 PMID:11790773; IPI with CTNND1 PMID:18343367; IPI with DSG1 PMID:19717567; IPI with CDH1 PMID:22294297; 2 more
- CXCR3: enables, IPI with CXCR4 PMID:23170857; IPI with FATE1 PMID:26871637; IPI with C2CD2L PMID:32296183; IPI with CLDN19 PMID:32296183; 4 more
- SULT1E1: enables, IPI with PDE9A PMID:25416956; IPI with PDE9A PMID:32296183
- DBX1: enables, IPI with RNF220 PMID:30177510
- BICD1: enables, IPI with GSK3B PMID:17139249; IPI with UniProtKB:P08318 PMID:20089649; IPI with STAT3 PMID:21988832; IPI with PTPN23 (occurs in perinuclear region of cytoplasm) PMID:32079660
- OR52L1: enables, IPI with ALX1 PMID:32296183
- MMADHC: enables, IPI with MMACHC PMID:23415655; IPI with MTR PMID:27771510; IPI with MTRR PMID:27771510; IPI with MMACHC PMID:27771510; 4 more
- MVB12A: enables, IPI with TSG101, VPS37B PMID:18005716; IPI with MVB12B PMID:20654576; IPI with CIDEB PMID:28514442; IPI with HSF2BP PMID:32296183; 2 more
- CYP4V2: enables, IPI with GATC PMID:28514442; IPI with GATC PMID:33961781
- LHFPL4: enables, IPI with UniProtKB:P62812 PMID:28978485; IPI with TEX264 PMID:32296183
- MAP7 (microtubule associated protein 7): enables, IPI with UniProtKB:A0A0H3JP21 PMID:27018634; IPI with UniProtKB:A0A0H3JP21, EEF1G PMID:27018634; IPI with UniProtKB:Q8XBX8 PMID:27018634; IPI with CCDC70 PMID:32296183; 2 more
- CWC15: enables, IPI with CTNNBL1 PMID:20176811; IPI with CTNNBL1 (occurs in nucleus) PMID:20176811; IPI with CTNNBL1 (occurs in nucleus) PMID:22365833; IPI with CTNNBL1 (occurs in nucleus) PMID:33961781; 1 more
- CFAP161: enables, IPI with BCL6 PMID:32296183; IPI with EFHC1 PMID:32296183; IPI with DPYSL5 PMID:32296183; IPI with CINP PMID:32296183
- NR1H3: enables, IPI with EDF1 PMID:12040021; IPI with RXRA PMID:15722453; IPI with PPARG PMID:15722453; IPI with PPARD PMID:15722453; 31 more
- MRAP: enables, IPI with MC2R PMID:18077336; IPI with MC2R (occurs in plasma membrane) PMID:18840636; IPI with MC2R (occurs in plasma membrane) PMID:19151134; IPI with MC4R PMID:19329486; 8 more
- DNAJC5B: enables, IPI with TFCP2 PMID:25416956
- UMOD (uromodulin): enables, IPI with KCNJ1 PMID:21081491; IPI with COLEC11 PMID:32045104; IPI with UniProtKB:P08191 PMID:32616672
- TBK1: enables, IPI with TBKBP1 PMID:14743216; IPI with HSP90AB1 PMID:14743216; IPI with TRAF2 PMID:14743216; IPI with TANK PMID:14743216; 124 more
- ITGB1BP1: enables, IPI with ITGB1 PMID:11807099; IPI with CDC42 PMID:11807099; IPI with RAC1 PMID:11807099; IPI with NME2 PMID:11919189; 13 more
- NPRL2: enables, IPI with PDPK1 PMID:18616680; IPI with NPRL3 PMID:19521502; IPI with NPRL3 PMID:28199315; IPI with NPRL3 PMID:28514442; 2 more
- NME6: enables, IPI with RCC1L PMID:21988832; IPI with RCC1L PMID:27499296; IPI with RCC1L PMID:33961781; IPI with RCC1L PMID:34789336; 1 more
- GRM3: enables, IPI with SPOP PMID:35512704
- ADAMTSL4: enables, IPI with STK16 PMID:16189514; IPI with CTSB PMID:16364318; IPI with STK16 PMID:19060904; IPI with UniProtKB:P09022 (occurs in nucleus) PMID:23088713; 234 more
- NGEF: enables, IPI with KIF1B PMID:32814053; IPI with WFS1 PMID:32814053; IPI with HRAS PMID:32814053; IPI with HSPB1 PMID:32814053; 6 more
- ANKS1A: enables, IPI with SFN PMID:15778465; IPI with EGFR PMID:16273093; IPI with ERBB2 PMID:16273093; IPI with EGFR PMID:24658140; 3 more
- MFAP3: enables, IPI with GRIP1 PMID:32296183
- E2F3: enables, IPI with RB1 PMID:10779361; IPI with TFDP3 PMID:17062573; IPI with RB1 PMID:17380128; IPI with COPS2 PMID:17438371; 6 more
- HIPK1: enables, IPI with TP53 PMID:12702766; IPI with FHL3 PMID:25416956; IPI with FHL3 PMID:28514442; IPI with FHL3 PMID:32296183; 1 more
- C14orf93: enables, IPI with MRFAP1 PMID:25416956; IPI with GTF2B PMID:32814053; IPI with DR1 PMID:32814053; IPI with MRFAP1 PMID:33961781
- YTHDC1: enables, IPI with UniProtKB:Q91V33 PMID:15345239; IPI with UniProtKB:P84586 PMID:19282290; IPI with TRA2B PMID:21988832; IPI with SRPK2 PMID:23602568; 34 more
- LDHC (lactate dehydrogenase C): enables, IPI with LDHA PMID:28514442; IPI with LDHB PMID:28514442; IPI with LDHA PMID:33961781; IPI with LDHB PMID:33961781; 4 more
- PERP: enables, IPI with UniProtKB:E1WAC6 PMID:25486861; IPI with UniProtKB:E1WAC8 PMID:25486861; IPI with ABHD16A PMID:32296183; IPI with MAL PMID:32296183; 6 more
- CFAP36: enables, IPI with UniProtKB:Q9WUL7 PMID:26455799; IPI with SNTB2 PMID:28514442; IPI with DAZAP2 PMID:32296183; IPI with SNTB2 PMID:33961781
- COPS6: enables, IPI with BTBD2 PMID:16169070; IPI with NOD2 PMID:17337451; IPI with NOD1 PMID:17337451; IPI with COPS5 PMID:18850735; 40 more
- ADH1A: enables, IPI with GATA2 PMID:16153155
- F2RL2: enables, IPI with INSC PMID:16458856; IPI with NCK1 PMID:17474147; IPI with RAMP1 (occurs in plasma membrane) PMID:39083597; IPI with RAMP2 (occurs in plasma membrane) PMID:39083597; 1 more
- ATP1B1: enables, IPI with WFS1 PMID:17947299; IPI with ATP1A1 (occurs in nucleus) PMID:21228272; IPI with MLC1 PMID:22328087; IPI with SLC4A1 (occurs in basolateral plasma membrane) PMID:25012180; 10 more
- FZD4: enables, IPI with NDP PMID:17955262; IPI with SFRP1 PMID:19277043; IPI with NDP PMID:19837033; IPI with UniProtKB:G3GTH2 PMID:20802536; 30 more
- CDC50B: enables, IPI with ATP8B1 (occurs in plasma membrane) PMID:20947505; IPI with ATP8B2 (occurs in plasma membrane) PMID:20947505; IPI with ATP8B1 (occurs in plasma membrane) PMID:20961850; IPI with ATP8B2 (occurs in plasma membrane) PMID:20961850; 6 more
- STK25 (serine/threonine kinase 25): enables, IPI with YWHAZ (occurs in Golgi apparatus) PMID:15037601; IPI with GOLGA2 PMID:15037601; IPI with UniProtKB:Q62839 PMID:15037601; IPI with PDCD10 PMID:16189514; 43 more
- NTAQ1: enables, IPI with HPRT1 PMID:16189514; IPI with JUP PMID:16189514; IPI with NME1 PMID:16189514; IPI with SFN PMID:16189514; 453 more
- CCNO: enables, IPI with TLE5 PMID:32296183
- MAU2: enables, IPI with NIPBL PMID:16682347; IPI with NIPBL PMID:16802858; IPI with NIPBL PMID:21934712; IPI with NIPBL PMID:22628566; 4 more
- LAMB3: enables, IPI with ECM1 PMID:19275936
- RPS11: enables, IPI with MAP3K14 PMID:14743216; IPI with LRRK2 PMID:24725412; IPI with RPS8 (occurs in nucleus) PMID:30021884; IPI with LRRK2 PMID:31046837; 4 more
- PGF: enables, IPI with FLT1 PMID:14684734; IPI with FLT1 PMID:20660291
- RPL4 (ribosomal protein L4): enables, IPI with MAP3K14 PMID:14743216; IPI with PHF6 PMID:22720776; IPI with HTT PMID:23275563; IPI with TMCC1 PMID:24454821; 18 more
- ABCF1: enables, IPI with EIF2S1 PMID:17894550
- COG6: enables, IPI with BCL10 PMID:27107012; IPI with ZBTB16 PMID:27107012; IPI with ARHGEF5 PMID:27107012; IPI with FAM90A1 PMID:27107012; 64 more
- CYB5R1: enables, IPI with UBQLN1 PMID:25416956; IPI with HIGD1C PMID:32296183; IPI with SGTA PMID:32296183; IPI with SLC51B PMID:32296183; 2 more
- ATG4B: enables, IPI with MAP1LC3B PMID:15187094; IPI with GABARAP PMID:16169070; IPI with GABARAPL2 PMID:16169070; IPI with MAP1LC3B PMID:16169070; 23 more
- TMUB1: enables, IPI with ERLIN2 PMID:21343306; IPI with AMFR PMID:21343306; IPI with AMFR PMID:22119785; IPI with TMBIM6 PMID:32296183; 5 more
- MYO7A: enables, IPI with MYRIP PMID:11964381; IPI with CIB2 PMID:23023331
- RGS17: enables, IPI with GNAI3 PMID:25416956; IPI with AQP1 PMID:25416956; IPI with OTX1 PMID:25416956; IPI with PTGER3 PMID:25416956; 41 more
- DR1: enables, IPI with POLE3 PMID:16189514; IPI with DRAP1 PMID:18692475; IPI with YEATS2 PMID:18838386; IPI with DRAP1 PMID:29997244; 78 more
- RAB5A: enables, IPI with EEA1 PMID:10491193; IPI with EEA1 PMID:11870209; IPI with APPL2 PMID:15016378; IPI with APPL1 PMID:15016378; 50 more
- MEI4: enables, IPI with REC114 PMID:31704776; IPI with VPS26C PMID:32296183; IPI with POLR1C PMID:32296183; IPI with FKBP6 PMID:32296183; 34 more
- CD63: enables, IPI with TIMP1 PMID:16917503; IPI with UniProtKB:O52302 PMID:20374249; IPI with UniProtKB:P04578-PRO_0000038428 PMID:25312088; IPI with TIMP1 PMID:28030805; 1 more
- CDK3: enables, IPI with CCNC PMID:15084261; IPI with HSP90AB1 PMID:22939624; IPI with CDKN1A PMID:23602568; IPI with CKS1B PMID:23602568; 34 more
- LIMS1: enables, IPI with NCK2 PMID:10574708; IPI with UniProtKB:O55222 PMID:10574708; IPI with UniProtKB:O55222 PMID:11331308; IPI with ILK (occurs in focal adhesion) PMID:11331308; 42 more
- IRAK1BP1: enables, IPI with TFCP2 PMID:25416956; IPI with PHF1 PMID:32296183; IPI with PRKAB2 PMID:32296183; IPI with RIPPLY1 PMID:32296183; 4 more
- FYTTD1: enables, IPI with SSRP1 PMID:19836239; IPI with DDX39B PMID:19836239; IPI with NXF1 PMID:19836239; IPI with DDX39B PMID:21814512; 5 more
- SH2D3A: enables, IPI with EGFR PMID:24658140; IPI with EGFR PMID:31980649
- COX5A: enables, IPI with KRT31 PMID:25416956; IPI with KRT40 PMID:25416956; IPI with EXOSC8 PMID:25416956; IPI with AFG1L PMID:26759378; 5 more
- TSHR: enables, IPI with SCRIB PMID:15775968; IPI with SYT1 PMID:28298427; IPI with ADORA1 PMID:28298427; IPI with MID1IP1 PMID:28298427; 1 more
- MED10: enables, IPI with MED7 (occurs in nucleus; occurs in mediator complex) PMID:14576168; IPI with MED7 (occurs in nucleus; occurs in mediator complex) PMID:15175163; IPI with MED7 (occurs in nucleus; occurs in mediator complex) PMID:24882805; IPI with MED7 (occurs in nucleus; occurs in mediator complex) PMID:24981860; 7 more
- RPL7A: enables, IPI with STAU1 PMID:15303970; IPI with EIF6, TARBP2, MOV10, AGO2 PMID:17507929; IPI with UniProtKB:P19712-PRO_0000038050 PMID:24965446; IPI with RSL1D1 (occurs in nucleus) PMID:30021884; 7 more
- PRELID3B: enables, IPI with TRIAP1 PMID:27499296; IPI with TRIAP1 PMID:28514442; IPI with TRIAP1 PMID:33961781
- UBXN6: enables, IPI with VCP PMID:18656546; IPI with VCP PMID:18775313; IPI with VCP PMID:19275885; IPI with DERL1 PMID:19275885; 31 more
- SAMD3 (sterile alpha motif domain containing 3): enables, IPI with KDM1A PMID:23455924; IPI with HSPD1 PMID:25416956; IPI with CFAP206 PMID:25416956; IPI with LMO3 PMID:25416956; 23 more
- SEMA4G: enables, IPI with CAMK2B PMID:25416956; IPI with TRIP13 PMID:25416956; IPI with RBPMS PMID:25416956; IPI with GOPC PMID:25416956; 29 more
- PPP1R37: enables, IPI with PPP1CA PMID:15231748; IPI with PPP1CA PMID:19389623; IPI with PPP1CA PMID:28330616; IPI with PPP1CA PMID:28514442; 10 more
- SYTL3: enables, IPI with OAZ2 PMID:32296183; IPI with RAB27A PMID:32296183; IPI with UniProtKB:X5D778 PMID:32296183; IPI with RAB27A PMID:33961781; 1 more
- SREBF1 (sterol regulatory element binding transcription factor 1): enables, IPI with ATXN1 PMID:16713569; IPI with CREBBP PMID:16799563; IPI with MED15 PMID:16799563; IPI with UniProtKB:P19659 PMID:18385733; 6 more
- MED24: enables, IPI with MED14 PMID:24882805; IPI with MED25 PMID:24882805; IPI with MED16 PMID:24882805; IPI with MED25 PMID:25792360; 5 more
- RIC1: enables, IPI with RAB6A PMID:23091056; IPI with RGP1 PMID:23091056; IPI with RAB33B PMID:23091056; IPI with RGP1 PMID:33961781
- RPL11: enables, IPI with PML PMID:15195100; IPI with RPL5, RPL23, MDM2 PMID:15314173; IPI with MDM2 (occurs in cytoplasm) PMID:17110929; IPI with MDM2 (occurs in cytoplasm) PMID:17310983; 30 more
- SLC25A18: enables, IPI with GOPC PMID:25416956; IPI with CYSRT1 PMID:32296183; IPI with KRTAP19-6 PMID:32296183; IPI with KRTAP13-2 PMID:32296183; 1 more
- MAP3K21 (mitogen-activated protein kinase kinase kinase 21): enables, IPI with MAP3K10 PMID:20936779; IPI with CHUK PMID:26859459; IPI with MAP3K10 PMID:32707033
- SEMG2: enables, IPI with SEMG1 (occurs in seminal fluid) PMID:8665956; IPI with SERPINA5 PMID:8665956; IPI with SERPINA5, KLK3 PMID:8665956
- PWWP2A: enables, IPI with HDAC1 (occurs in nucleus) PMID:23752268; IPI with HDAC1 (occurs in nucleus) PMID:26496610; IPI with H2BC21 (occurs in nucleus) PMID:30021884; IPI with UniProtKB:O09106 PMID:30228260; 7 more
- NSL1: enables, IPI with MIS12 PMID:15502821; IPI with KNL1 PMID:17981135; IPI with CBX5 PMID:20231385; IPI with CBX5 PMID:20562864; 15 more
- FAM163B: enables, IPI with DLG1 PMID:24550280; IPI with DLG1 PMID:30126976; IPI with SCRIB PMID:30126976; IPI with UBQLN1 PMID:32296183
- ID1: enables, IPI with CASK PMID:15694377; IPI with CAV1 (occurs in cytoplasm) PMID:17855368; IPI with TCF12 PMID:20211142; IPI with UniProtKB:O08785 PMID:20861012; 17 more
- TMOD2: enables, IPI with UniProtKB:A0A6Q8PF08 PMID:32814053
- EXTL3: enables, IPI with ATXN1 PMID:32296183
- ZBTB4: enables, IPI with ZBTB38 PMID:16354688; IPI with SIN3B PMID:18451802; IPI with SIN3A PMID:18451802; IPI with CBFA2T3 PMID:23251453; 14 more
- ABI2: enables, IPI with NCK2 PMID:16189514; IPI with KRT19 PMID:16189514; IPI with VCL PMID:16189514; IPI with KRT15 PMID:16189514; 269 more
- UBE2E1: enables, IPI with RNF20 PMID:16307923; IPI with PAF1 PMID:16307923; IPI with ZNRF1 PMID:19549727; IPI with RNF25 PMID:19549727; 9 more
- TMEM132D: enables, IPI with PPP1CA PMID:19389623; IPI with NCKAP1 PMID:33726789
- DDX43: enables, IPI with DDX53 PMID:28514442; IPI with CYSRT1 PMID:32296183; IPI with KRTAP10-8 PMID:32296183; IPI with DDX53 PMID:33961781
- SFT2D2: enables, IPI with TIMM44 PMID:32296183; IPI with PLIN3 PMID:32296183; IPI with ATP5PF PMID:32296183; IPI with STOM PMID:32296183; 22 more
- KCTD16: enables, IPI with APP PMID:26960425; IPI with GABBR2 PMID:30814734
- UBXN11: enables, IPI with TRAF2 PMID:16189514; IPI with CFAP206 PMID:16189514; IPI with TRAF2 PMID:21516116; IPI with PRKAB2 PMID:25416956; 37 more
- DLGAP5: enables, IPI with FBXO7 PMID:15145941; IPI with AURKA PMID:15987997; IPI with GOLGA2 PMID:25416956; IPI with MTUS2 PMID:25416956; 1 more
- MS4A12: enables, IPI with MALL PMID:25416956; IPI with FAM3A PMID:25416956; IPI with PLLP PMID:25416956; IPI with MALL PMID:32296183; 1 more
- KHDC4: enables, IPI with PRPF19 PMID:19641227; IPI with RBM39 PMID:25416956; IPI with PUF60 PMID:25416956; IPI with SF1 PMID:26420826; 25 more
- TNFSF18: enables, IPI with TNFRSF18 PMID:18040044; IPI with TNFRSF18 PMID:18378892; IPI with EXOC3L2 PMID:32296183; IPI with TNFRSF18 PMID:32822567
- RAB40B: enables, IPI with SH3PXD2A PMID:27789576; IPI with EFEMP2 PMID:32296183
- COA8: enables, IPI with CLUH PMID:28514442; IPI with CLUH PMID:33961781
- PTPRJ (protein tyrosine phosphatase receptor type J): enables, IPI with PDGFRB PMID:10821867; IPI with CTNND1 PMID:12370829; IPI with CTNNB1 PMID:12370829; IPI with CTNND1 PMID:12475979; 15 more
- TMEM258 (transmembrane protein 258): enables, IPI with RPN1 (has input RPN1) PMID:27974209; IPI with SUN1, SYNE1, SYNE2 PMID:28716842; IPI with ARL6IP1 PMID:32296183; IPI with MFSD6 PMID:32296183; 3 more
- GNB3: enables, IPI with CXCR5 PMID:23773523; IPI with CIDEB PMID:32296183
- TK2: enables, IPI with GSTK1 PMID:33961781; IPI with GSTK1 PMID:40205054
- RRN3: enables, IPI with TAF1C PMID:11250903; IPI with TAF1B PMID:11250903; IPI with IL17RD PMID:33961781; IPI with IL17RD PMID:34819669
- SLC16A13: enables, IPI with PGRMC2 PMID:32296183; IPI with CCNDBP1 PMID:32296183; IPI with CD79A PMID:32296183; IPI with HSD3B1 PMID:32296183; 14 more
- XCR1: enables, IPI with PLEKHF2 PMID:32296183
- PADI6: enables, IPI with SUV39H1 PMID:32296183; IPI with KLHL2 PMID:32296183; IPI with ZNF526 PMID:32296183; IPI with DDIT4L PMID:32296183
- MAGEB4: enables, IPI with TNR PMID:25416956; IPI with HGS PMID:25416956; IPI with WDR62 PMID:25416956; IPI with KRT38 PMID:25416956; 40 more
- GRM2: enables, IPI with HTR2A PMID:18297054; IPI with NAALADL2 PMID:25416956; IPI with UBQLN1 PMID:25416956; IPI with MGST3 PMID:32296183; 25 more
- MRRF (mitochondrial ribosome recycling factor): enables, IPI with DBT PMID:28514442; IPI with SYP PMID:32296183; IPI with FHL3 PMID:32296183; IPI with KRT40 PMID:32296183; 7 more
- SCGN: enables, IPI with SNAP23 PMID:16189514; IPI with ABI2 PMID:32296183; IPI with SNAP23 PMID:33961781
- HYAL2: enables, IPI with UniProtKB:P31621 PMID:12676986; IPI with UniProtKB:P31621 PMID:16191204; IPI with FHL3 PMID:25416956; IPI with KRTAP3-2 PMID:25416956; 14 more
- SIRT1: enables, IPI with TP53 (occurs in nucleus) PMID:11672523; IPI with TP53 (occurs in nucleus) PMID:12006491; IPI with PML PMID:12006491; IPI with HES1 PMID:12535671; 115 more
- CSNK2A1: enables, IPI with CSNK2B PMID:10094392; IPI with CSNK2B PMID:11574463; IPI with APC PMID:11972058; IPI with UniProtKB:Q62881 PMID:12191471; 170 more
